Organism: Dictyostelium discoideum
Source: Gene Ontology annotations
Aspect: biological process
Evidence codes: IDA direct assay

Genes annotated directly (1):
- pyrK (UMP-CMP kinase): involved in, IDA PMID:8703943

GO term: pyrimidine nucleobase salvage
Any process that generates pyrimidine nucleobases, 1,3-diazine organic nitrogenous bases, from derivatives of them without de novo synthesis.
Identifier: GO:0043100
Synonyms: pyrimidine base salvage
Parent terms: is a pyrimidine-containing compound salvage; is a pyrimidine nucleobase biosynthetic process
